Gene list: Cortical amygdalar area, posterior part, medial zone, layer 1
Species: Mus musculus (genes given as human orthologs)
Database: Harmonizome dataset Allen Brain Atlas Adult Mouse Brain Tissue Gene Expression Profiles
Set type: tissue
Association: gene-tissue associations by differential expression of gene across tissues
Measurement: gene expression by in situ hybridization

High expression (1208):
TRH, ZBTB17, WWP2, MTFP1, SMPD4, PLCZ1, SIX1, NEDD8, WDR13, SSTR1, RXRG, CDH13, CLSPN, HSD17B10, PSMA1, SMOC1, CMTM4, GINS3, CDH7, ARMC10, CCNY, PFKFB4, MED29, SERTM1, PRKCZ,
HINFP, CPD, DPM1, SELENOK, GRXCR2, MARCKSL1, KCTD6, RNF130, MTCL3, GMPR2, CENPN, DRP2, ERCC1, CENATAC, SSR3, YIPF5, ERGIC1, CEP170B, USP42, SLC25A22, PPP6R3, TRIM24, TPM3, VASH1, NCAM2,
PBX2, KCNC4, KAT2A, CER1, FAM181B, DPM2, GJB2, ATAD1, BCL2L2, MACC1, ERF, ANKRD10, NKAIN2, TNFSF4, DACH1, SHMT2, ERC2, CDK9, REXO2, HNRNPDL, PXN, SUGP2, SUPT5H, XDH, FEM1A,
TMLHE, DPY19L3, PJA2, OSCP1, RTN1, PROZ, SH3PXD2B, GPRC6A, RNPEPL1, AK5, SERP2, KLRG1, UNC5D, E2F4, MSH3, KCTD4, FSCN1, AP3M2, FYCO1, GPS2, CCDC59, POMK, ST14, FZD3, ARMC7,
SLC2A3, EIF3G, COL23A1, FBH1, IL27, RRP7A, ANKS4B, CA8, DPCD, AGBL4, ATAT1, PEA15, RTN4RL1, SELENOT, CIMAP2, UNC13B, PTPN1, ASIC2, TRIM25, B3GNT4, SLC30A3, MYBBP1A, YLPM1, MAPKAPK2, PDK1,
RPRM, SARAF, HRAS, PSMB5, CCDC181, TSPOAP1, DPY30, OXTR, SAA1, MEIG1, ZNF226, POFUT4, FNDC7, LHX2, PTGER4, PRKRIP1, FILIP1, MATK, MOXD1, CLIP1, GOLM2, NUB1, ZDHHC6, ZNF239, DPPA2,
PSPH, TRMT1, ANKZF1, AZIN1, COPS8, CMPK1, EIF3B, YAP1, SDC3, STX12, RPS7, AGTR1, DYRK2, RBM10, NDN, SPNS2, UNCX, TMPRSS11E, INTS4, EIF2B2, SDHB, SLF2, FNDC3A, ENTR1, PPM1G,
PAQR3, GSPT2, SHPK, MVP, KCNF1, RPS6KB1, WDR77, EIF5A, TCEAL9, NVL, EMC4, XPO7, MAGEB5, ADCY9, ABHD16A, CNOT1, AP3M1, NCOA2, SORBS2, FCHO2, CLEC11A, GATB, CHCHD6, KIF11, VIL1,
ZNF627, NR2F1, BOP1, ABCA8, CDRT4, WDR43, NOL11, CUL1, SF3A1, SMPDL3B, C8orf34, FBXL6, PLXNC1, ZBTB7A, TIA1, ELP5, B4GALT3, CCDC169, WDR74, ATP6AP1, PAK3, RAB7A, PAX9, MAPK3, MRPS31,
SLC25A12, GPATCH2, TRMT5, NUCB2, GORASP1, ATP6V0A2, MRPL40, NFU1, PRRC2B, RCC1L, FCSK, SYT13, RAC1, KNG1, ILKAP, ALKBH2, OSBPL6, BSN, STN1, GARIN5A, SNX12, MAFF, ACVR2A, CD40LG, PCNX1,
FBXO6, NEURL4, FANCE, RIOX2, WSB2, ABCC6, CLDN19, TMEM263, PKIA, CADPS2, SWI5, ROR1, EPHA6, MED24, GMIP, TMEM183A, COL7A1, LRRC57, PSMD3, ERLIN1, SEPTIN6, DUSP26, YJU2, FGF4, FBXO16,
GABRA3, SLC25A36, BROX, RNF121, TXNDC9, CDK7, NAA40, HLCS, GRHL1, SCN3B, PGM2L1, PTX3, COPZ2, CARM1, NOP16, SLC25A35, IFT38, CPNE2, AASDH, RPL17, AP5M1, MPP2, TBC1D10B, CNBP, OTOL1,
PLXND1, PKIG, ARGLU1, GLT8D2, RNF10, LUC7L3, ZSWIM3, CYP8B1, CCDC148, FKRP, ZFP37, NUCKS1, ERLEC1, COX16, HBS1L, HNRNPD, ADAM33, SLC16A14, BLTP2, ARHGAP17, WNT9A, DNAJA4, CORO1A, FBRS, PRPF8,
TMEM68, NME8, C8orf58, ADGRL2, MET, DMWD, PTRH2, NMT2, LIMD2, KCTD16, USP10, SLC4A10, NELL2, E2F2, TTC28, TGFB3, NEURL1, PLPPR1, TRUB1, PRR3, MACO1, CDC16, AP4B1, GDF9, VPS26B,
OTULINL, NCOR1, AFG3L2, CRIM1, TIMM17B, FBXO45, IFT122, LYPD1, CRTC2, TWSG1, FAM241B, CEP95, PPOX, YPEL1, TSPAN13, PGBDF, PTH2R, ATP13A3, XRCC6, LIPK, RNF224, ACKR1, KCNV2, RBP3, MCOLN2,
POC1A, SHMT1, WNT1, RASGEF1A, FOXO1, ZBTB35, OGFOD1, TGM5, SLC17A4, NDUFV3, PPP2CA, FNBP4, KLK12, SHTN1, ZXDC, STX1A, PRKD2, CELF3, LANCL2, CIMAP1D, FOXJ3, TRAPPC6B, HINT2, PARD6B, RPS24,
EML6, PI15, INTS13, FGL1, REEP6, MDP1, EMC3, ADCY3, GCC2, CRACR2A, CHMP2B, KDELR1, PYROXD2, AP2S1, ATP6V1C1, USP53, ABHD16B, COL6A2, GEMIN8, DNAJB11, PPM1J, IFT172, MDFIC, MED30, SLC7A14,
KRT23, CMBL, UXS1, SLC22A1, PXDN, MCM3AP, EME1, RNF122, CENPT, OMG, ATL1, TTC14, ARHGEF9, DLG5, METAP2, CD2BP2, EIF4EBP2, DUOXA2, NDUFAF3, CPB1, CD5L, N4BP2L1, LRRN2, XKR8, COL4A1,
NLE1, PDCD4, UCHL5, PHF23, THOC3, PTBP3, KLB, TMEM98, B4GALT6, FERMT2, SLC26A2, NNMT, SLC6A7, TM4SF4, RAB27A, SLCO2B1, SH3BP4, CLK4, HDAC4, HPS1, MACROD2, DENND1A, SLC19A2, ARHGDIA, ZCCHC3,
MYO5B, ARSB, DERL1, BMAL1, SPPL3, TRPC4AP, RIPOR3, BTBD9, TERF1, PSMD2, CCNB3, FGF13, PDHA1, HPCAL1, OLFML3, DNAJB12, DCTPP1, MIP, HOXD1, SLC15A1, SLK, THRB, OSBPL10, RALGPS2, GPR61,
CRTC1, PDZRN4, TMEM179B, PSD, PADI6, NDEL1, NT5DC2, RXRB, THRA, BMPR2, GTF2A2, RNF214, IL25, BTG3, NLRP6, MYH11, OLIG2, CD28, MARCHF5, TSR3, C11orf58, ACVR1B, EIF3C, GOLGA2, FHIP1A,
OSBPL11, ANAPC16, TMEM38A, CCDC43, USH1C, RARG, RAD54L, ADGRG2, SEC63, POGLUT2, DMBT1, RSPO3, ITPRID1, MAPRE1, PARP14, CPNE6, DES, TRHR, UGP2, HNRNPUL2, KLK7, DIO3, KCNG3, DBN1, BPTF,
CACNA1E, RBM26, CIAO3, CREM, SGIP1, KATNAL1, GLCE, MUCL3, HDGF, CAMK2D, QTRT1, TFPT, ANAPC13, ESPNL, CCDC22, ATG16L1, QSOX2, SDCCAG8, PPP1R7, FOXB1, TMEM218, MPG, GABARAP, CCDC60, RNF144B,
CHMP1A, CETN3, PRR14, PODNL1, ABHD14B, GON4L, SEC16A, ANKRD46, GTF2E1, THAP1, NIPAL2, JUND, TBPL1, NUDCD3, SAMSN1, TTC4, IRF4, NADK, GORAB, KPNA3, RCOR1, PAM, NACA, GNG7, MRPL52,
ANGEL2, ZAR1, AREL1, CNOT6L, ANKLE2, TRAF1, NUF2, CWC22, USP24, PUS10, DLGAP1, GTF2F1, ZBTB40, XBP1, FJX1, HEYL, TBC1D10A, CFAP20, RAPGEF4, APLN, COMMD3-BMI1, HAUS7, COL5A2, DCTN2, NPBWR1,
NOTUM, ZDHHC8, RGL1, TADA2A, TIPE3, GPR85, MRPL44, ENTPD1, L2HGDH, CD247, ATG10, NXNL1, MAT2A, VARS2, CRY2, ACTR2, KRAS, NUP43, POLA2, RGS18, ERO1A, PAICS, HSPB7, UBIAD1, GDA,
AXL, UBXN2B, BARX2, SOWAHA, EGR2, HYAL3, NPR3, FIZ1, UNC5A, CUL9, VDR, IKZF3, LRRC8D, KHDRBS2, BID, RAB11FIP3, NQO1, SIKE1, PLPPR5, RFX3, MRPL27, ATP11B, HAUS3, CPLX4, VLDLR,
ZCCHC24, CNPY3, CSGALNACT1, ZNF395, NOAZFP, CHIA, SF3A3, AQP7, SLCO4A1, C19orf25, EPS8L3, AMZ2, LTK, ARF6, HAUS8, ERN2, HMCES, LIM2, ACTR3, LMBRD2, ANKRD49, R3HDM1, LARP1, AKIRIN1, DHX30,
PLEKHF2, AVEN, COMMD10, EPB42, HMG20A, KDM4C, DSC3, CEP162, DHX33, BTBD7, TECPR2, NAA20, USP16, RASAL1, ASB6, RPS6KA6, PDZD11, SLC44A3, ZDHHC5, LTF, ASGR1, TAS1R2, NAPA, SF3B3, SMARCC1,
PRR12, ANKRD26, NAA16, IGF2BP1, CCT2, SPRYD4, DBNL, HMGCL, MOAP1, GINS4, RGS14, EIF2S1, MPDU1, PSAP, SP110, LRRC42, CRLS1, ZBTB18, FAM178B, PLSCR4, RFC5, REEP5, SLC35G6, FKBP6, ELK1,
TMOD2, MKLN1, PEX3, RAB12, ABI2, TRPC7, TRMT2A, RAP2A, RNF207, PKN1, SDCBP2, HSD3B7, HAX1, FTCD, KCTD18, CNOT8, HMOX2, KDM6B, CTDSPL2, SPINT1, MPV17, POLE3, TRIM11, PSMA5, STARD7,
CSTA, EFNA1, PUM3, PRCP, UQCRC2, NUDT3, ATP1A1, SLC41A2, PDE9A, P2RY12, TPP1, TEX38, TCEAL5, BKGD, RIN1, CFAP53, RNF185, JUN, BUB3, ZNF316, HCAR1, LLGL2, LTBP4, OR56A3, PKM,
CAPN9, IL18BP, KIF15, AKAP7, GTF3C1, ABTB1, LHFPL1, PCK2, GRPEL2, PSMC3IP, ZDHHC21, FGD2, IRGC, ELOA, AUP1, CXCL13, POT1, BRINP3, AIRE, PRSS37, BCL9L, POLR2K, PPFIA2, RHBDF2, CDO1,
CBR4, ELMO2, SLC19A3, ASF1B, TMC6, CLDN6, PRKAG2, ICA1, SLC35A1, CA4, EDAR, CSRNP2, HPCAL4, ARHGEF5, TEX13A, SYT17, DKC1, TMEM256, PRDX2, CRIPT, CRP, IGSF3, NLRP5, C6orf141, ANKS1B,
HES5, PPP4R3B, ZKSCAN8, EIF2AK3, PTPDC1, SIDT1, AP3B1, STKLD1, SNAP23, CAPZA3, CNOT3, LRRC7, MARK3, DDX54, TWF2, CROCC, CWC27, BCAT2, NANS, RNF25, ABCG2, ITGB3, H2BC10, AP2A2, STYK1,
BFSP2, ZNF436, RPL31, SPZ1, SMAD3, PHYHIP, MOV10, ABL2, KCNQ1, RBM20, DNAJC10, GALNT14, BLTP1, YIPF4, HLF, EGLN2, CNGA2, GABRB1, SH3PXD2A, VIPR1, GRAMD1A, PRKCI, CGREF1, TDRD6, PTPRK,
NAGA, ZFAND5, CNOT9, TSHZ1, MAML3, GNPAT, APH1A, GSDMA, PDC, CBX3, GCGR, RNPS1, RANBP6, CNTROB, CKAP2, CLCA1, ESS2, GPATCH8, BAZ1B, ZNF236, KLF5, AP2M1, C2orf80, DDI2, SYNPO,
SEPTIN5, TMEM119, DHX32, TRAF7, PPP1R1B, SLITRK5, HSPA14, PHF12, LECT2, PTPN13, DPP10, CTPS2, ZNF383, PDGFA, AHSG, SNU13, OR1N2, IDE, WSB1, HS3ST1, ANKRD6, CEP15, HOXA9, POPDC1, DNAJC16,
PKHD1, FIBCD1, LAT2, PGBD1, HNF1B, SLC46A3, WDR18, PIK3R5, IL21R, C1QTNF7, LOC728392, GRK3, MRPL4, KREMEN2, C12orf57, PITX3, NFIB, ALDH18A1, ZP2, YME1L1, THOP1, CACNA2D1, SERPINA6, MAEL, PLPPR4,
TEX12, EIF2B1, CSRNP1, YBX1, TRAFD1, LGALS3, NABP2, PTPRO, TMEM144, RBM15, NHSL1, PLEK2, DACT2, TASP1, CEP55, MYBPC2, DCUN1D3, RPAIN, RCC1, PHKA2, STK32C, UBL4A, KIF6, JUNB, GNAT3,
PCDHA12, ADCY8, MSTN, NACC1, LRRC39, PGBD5, CRNKL1, EDC4, PCSK9, KYNU, HGFAC, RNF2, CRLF2, IL24, METRNL, TNRC6C, ZFAND3, NUMA1, MANSC1, INTS7, FOXD3, ERCC3, LY96, CCDC198, GLE1,
TMCO4, MRPL36, ACTG1, BEX3, SRP14, CDK19, CPT1C, PDXP, CD96, SFRP1, TNPO3, STC1, NUDT21, EPHA3, PTPN6, TSC22D1, CPA3, STK32B, CABIN1, DPF2, SPATC1, PER2, MAD2L1BP, ASCC3, ATP4A,
CEP72, ALAS1, MAP3K20, EIPR1, MAS1, ADCY7, OTOF, TEK, ACAD10, TMEM39B, KBTBD7, RAD9B, NRAS, SGCE, FBXO21, PLK1, ITPRIPL1, L3MBTL1, LRAT, MFAP2, UBALD2, CDCA7, NUDT16L1, CBX6, UBE2A,
MAPK8IP2, AJAP1, HTR2B, MICU2, CCKBR, PRDM10, HOOK2, FASTKD5, SLC26A8, CXCR2, JAML, GXYLT2, CDK5, SH2B1, MEGF8, CCL22, ZNF593, MYH3, LOC100130301, PFDN1, NTMT1, TOX3, ARHGEF28, APEX1, PNCK,
LVRN, GPRIN1, TAF1A, SLC36A3, CYP3A5, VANGL2, PRKG1, CD226, MRPS17, CHAC2, TMEM9, UNC119, ATP12A, MYO9A, L3MBTL3, RBFOX2, DGAT2, CHST1, BTN1A1, KHDRBS1, P3H1, EIF4ENIF1, KDM6A, FLOT2, OLFML2B,
LRRC56, COLGALT1, CYP1A2, SLC27A5, EXT2, BMP15, DDX25, EFNA3, SEC22A, GNPNAT1, GAPDHS, CLDN10, KRT12, MACIR, CHL1, MANBAL, TIAL1, APLNR, CDC40, APLP2, ATF7IP2, TMEM35A, AGA, LIMA1, ASH1L,
STIM1, ADCY5, GDAP1L1, C4orf50, ZNF282, MSX2, VPS37C, C2CD5, MEP1A, EPB41L4B, SRA1, BIRC5, IPO13, PTGS2, GMDS, TRAM1, MTMR4, SHCBP1L, PEX26, HPS4, SGSM2, TSPAN10, SAR1A, SULT1C2, CYBC1,
SCLY, MUS81, BEST2, MAN1A2, TRAM2, SOX8, PROC, DRC1, PNMA2, STAP1, PRKAR1A, MDH1, MPHOSPH6, ARF3, PPM1D, FXR2, TMEM221, ACP2, COL13A1, GBP4, ADCY6, HNRNPK, SHISA4, RCN1, USP1,
RPL19, ZNF438, ARMH3, KCNE2, DHX34, DBP, MTFR1L, ZC3H8

Low expression (402):
TMEM250 RAD50 HIVEP1 CCM2 CSRP1 NALCN ADGRF4 PLCB4 VCL LRRC10B CLDN11 PPP1R14A CST3 ASPA CCR4 DESI1 NCCRP1 UQCC6 WDCP OPALIN TRIM16 ERGIC2 HAS3 NFATC2 SUCLG1
FADS6 LYNX1 CHML HELQ PSMB9 RASA4 PCDHB2 KIF13A C9orf50 ADAMTSL3 LGR6 CARMIL1 TTBK2 USP6NL MCAM TRIM66 DRC11 SLC12A2 SPESP1 MAP2K6 B3GALNT2 KLF1 CA2 FN1 KCNJ10
MOG CLDN22 NDUFA12 CSF1 EDN1 TMEM169 SYT15 PSAT1 UGT8 TPST2 PLEKHG3 MAG ALDH2 ESAM KLC4 VWA8 CCDC120 CAPN5 MSX1 EDIL3 RIPPLY2 SPAST COPA WDR54 ZSWIM2
STAB1 LGI3 SLC25A39 INPP5A SETBP1 TAGLN3 PCDHB8 PRKCB VWF TBC1D15 CLIC4 MSI1 COL1A2 ZBTB45 NDUFAB1 ST8SIA1 DIP2B SUCLA2 DNAH12 LPAR1 HNRNPR CRYAB PARVB CD248 DOCK11
MYO1A GPX4 MAP7D2 TSPAN2 TNS1 MIER1 PAX4 OR5J2 PHLPP1 LHFPL6 PAX6 SNX19 GPANK1 FASTKD3 DNAI2 MYL9 RPRD1B COL11A2 IDH3B ACBD3 TOM1L2 TTYH2 TMEM207 CPEB2 PCGF2
VIM IQSEC3 FNDC5 ADSS1 PTAR1 SERINC3 CHCHD10 SLC7A10 MRPS5 CDH20 ZFYVE1 CLUH NDUFA10 DCDC2 FHOD3 MBP HCN2 PPP1R10 SNX6 SLC24A2 SOD1 RBPJL RBMS1 UQCRHL LRRC8C
CARD19 ZNF385A PLP1 NDRG1 ARFGEF2 GFER ENDOG ARHGEF10L SIRT2 SCRT1 UMOD TRIM6-TRIM34 TMEM65 MAP4K2 C1orf216 PNPLA6 INPP5F CLASP2 TSC22D3 PPM1N RGS5 NUS1 TCHP ACTR1A DNAJB8
RNF112 CREG1 RPS6KB2 ZSCAN5B GPATCH11 IGLON5 CARMIL2 TOP3A SFXN5 DENND4B NHLRC2 TMEM41B PHB2 PLAAT1 KIFC3 CFAP100 PCDHB11 SC5D PSMC6 RASAL3 PODXL2 CHRNE NPC1 FAF2 BCKDHB
SEPTIN4 PHACTR4 LHX9 LGMN LPIN1 CCDC191 GUCD1 SNUPN PSTPIP2 IDH3G MLPH KLHDC8A RALGDS ICAM1 CNPPD1 AHCYL1 NTAQ1 MID2 SOX13 SLC26A5 FAM114A2 G6PD KCNS3 CNTN2 QRICH2
STIP1 POU2F3 RGS11 ITPK1 PGCKA1 FBXO3 UQCR10 SGK1 PNN GOLPH3 TH RUFY2 SPSB1 MOBP SPAG16 PROM1 ARHGAP35 MRPS11 CAVIN1 DGKI KIAA2013 CACFD1 DDX11 DRC2 DCAF8
HOXA10 FBXO22 ABAT SPATA31F1 CPM BPGM PIP5KL1 PAQR5 FSD1 CHCHD3 QDPR NSMAF ITFG2 BCL2L1 CLDN5 KCNH2 CHN2 LGI4 FGF18 PPTC7 HAPLN4 ALPI SLC4A3 LRRC24 NOD1
STAG2 IFNGR1 ERMARD HIPK2 FNBP1 ACSL3 KIF5A LLPH STK33 SCRIB SCN1A LRIG3 THRAP3 ZNF91 DYRK1B LNPEP OAT TENT5D ITGB4 GATM DNAJC11 GPX2 SOD3 CHCHD7 UGT3A1
SLU7 PAPPA SNX14 GHITM OSBPL9 SIK3 EIF4A2 MS4A8 PI4K2A FLT3 GPR37L1 MAP7D1 ALMS1 GNB3 ANXA5 HSPA4 MOCS2 UNC5B ATOSB ARRDC5 MRPL13 TNNT1 ELOVL5 EPHB1 PBX3
EMC8 HSPA9 H4C16 HJURP SEC24C NDUFB5 CFAP77 ZFP91 PRDX1 SLC35A5 H2BC4 HSP90B1 DEPDC5 LAMA3 KLK6 ENPP2 PLCL1 SLC25A13 DUSP3 PNPLA5 TIRAP SYNPO2L RYR1 HEMK1 ZNF449
THNSL1 KRT31 NAA30 SYT3 TRMT2B CENPF SEC61B EOGT SORBS3 HSPA5 GIP SF3B2 COX5A IL6ST TRIM26 CFAP263 POLA1 FMO3 SV2A CYP17A1 CMTM2 TRIP6 NFASC HERPUD1 PCYOX1L
DSCC1 PEPD LRP1B C9orf72 SRP72 SLC27A4 MOV10L1 ANTKMT ZSCAN29 OGDHL MED21 FUT9 RAD9A GSR CLDN23 PTAFR CMC1 DAAM1 EFHC2 SAMD10 COX6A1 COX4I1 SNRK NUP98 BMF
ISCU MAN1A1
